Organism: Homo sapiens
Source: Enrichr library lncHUB lncRNA Co-Expression
Set type: genes whose expression correlates most with the named gene across public RNA-seq samples
Resource: https://amp.pharm.mssm.edu/lnchub/

Genes (100):
MFAP3 POMK LATS1 ANAPC1 GNL3L ZNF484 NPAT PDE12 ANKHD1 ROCK1 INO80 SMG1 FKTN INO80D PIAS1 RAPGEF6 ZC3HAV1L SON FAM120A2P ALG11 ZNF808 TEP1 RNF111 WDR36 XPO4
BTAF1 USF3 NUP98 RBM41 TRPM7 ZNF852 BOD1L1 INVS EP300 LIN54 DENND4A ATRX MISFA RC3H2 PIK3C2A TRAPPC10 HYCC2 FAM120A NCR3LG1 NCOR1 RBM27 FRYL TCP11L2 LCOR RBM15
KMT2D ZFP91-CNTF KLF3 ZNF81 ZNF805 STRN NHLRC2 ZZEF1 DENND4C ASXL2 WASHC4 PDPK1 BIRC6 SEC24A SETX XRN1 STX17 USP24 TMED7-TICAM2 RIF1 CNOT1 C11orf42 TRAF6 SEC24B ZBTB7A
RGPD8 FOXO3B GCC2 B3GALT9 ERCC6L2 ZNF460 GAPVD1 HCFC1 HUWE1 UBR1 TMPPE BDP1 LTN1 DDI2 ZNF699 KLHL11 PRDM10 MGAM2 ZNF800 RELL1 VPS13A UBR4 HNF4G RREB1 PTBP3

Set: VPS13A-AS1
